Organism: Homo sapiens
Source: Enrichr library lncHUB lncRNA Co-Expression
Set type: genes whose expression correlates most with the named gene across public RNA-seq samples
Resource: https://amp.pharm.mssm.edu/lnchub/

Genes (100):
- CT45A5 (cancer/testis antigen family 45 member A5)
- GAGE13 (G antigen 13)
- APOC1 (apolipoprotein C1)
- CT45A1 (cancer/testis antigen family 45 member A1)
- SLC25A33 (solute carrier family 25 member 33)
- APOC2 (apolipoprotein C2)
- PRODH2 (proline dehydrogenase 2)
- VCY (variable charge Y-linked)
- RBMY1D (RNA binding motif protein Y-linked family 1 member D)
- RFPL4B (ret finger protein like 4B)
- GALK1 (galactokinase 1)
- CEBPA (CCAAT enhancer binding protein alpha)
- GAGE12B (G antigen 12B)
- TSPY10 (testis specific protein Y-linked 10)
- APOC4-APOC2 (APOC4-APOC2 readthrough (NMD candidate))
- GAGE12G (G antigen 12G)
- TRAPPC2B (trafficking protein particle complex subunit 2B)
- A1BG (alpha-1-B glycoprotein)
- CDC26 (cell division cycle 26)
- SDHAF1 (succinate dehydrogenase complex assembly factor 1)
- RBMY1F (RNA binding motif protein Y-linked family 1 member F)
- GAGE12F (G antigen 12F)
- AFP (alpha fetoprotein)
- LSMEM2 (leucine rich single-pass membrane protein 2)
- CT45A9 (cancer/testis antigen family 45 member A9)
- TSPY2 (testis specific protein Y-linked 2)
- CLDND2 (claudin domain containing 2)
- CYP2C19 (cytochrome P450 family 2 subfamily C member 19)
- C17orf100 (chromosome 17 open reading frame 100)
- XTBD1 (XRN2 binding domain containing 1)
- GALT (galactose-1-phosphate uridylyltransferase)
- HACL1 (2-hydroxyacyl-CoA lyase 1)
- RBMY1E (RNA binding motif protein Y-linked family 1 member E)
- PDCD2L (programmed cell death 2 like)
- GEMIN7 (gem nuclear organelle associated protein 7)
- ATOX1 (antioxidant 1 copper chaperone)
- TKTL2 (transketolase like 2)
- SSX4 (SSX family member 4)
- TSLIG1 (tRNA splicing ligase complex subunit 1)
- TSPY3 (testis specific protein Y-linked 3)
- CT45A3 (cancer/testis antigen family 45 member A3)
- DNLZ (DNL-type zinc finger)
- PPP1R1C (protein phosphatase 1 regulatory inhibitor subunit 1C)
- NXF2 (nuclear RNA export factor 2)
- CT45A7 (cancer/testis antigen family 45 member A7)
- SMLR1 (small leucine rich protein 1)
- GAGE10 (G antigen 10)
- ORM2 (orosomucoid 2)
- COX7B2 (cytochrome c oxidase subunit 7B2)
- FAM209B (family with sequence similarity 209 member B)
- NPB (neuropeptide B)
- OR5M11 (olfactory receptor family 5 subfamily M member 11)
- C8G (complement C8 gamma chain)
- SLC10A5 (solute carrier family 10 member 5)
- VCX3B (variable charge X-linked 3B)
- ORM1 (orosomucoid 1)
- ZFAND2A (zinc finger AN1-type containing 2A)
- LYRM1 (LYR motif containing 1)
- VCY1B (variable charge Y-linked 1B)
- ZNF781 (zinc finger protein 781 (pseudogene))
- GABRR3 (gamma-aminobutyric acid type A receptor subunit rho3)
- COX8C (cytochrome c oxidase subunit 8C)
- KPTN (kaptin, actin binding protein)
- TSPY8 (testis specific protein Y-linked 8)
- MS4A13 (membrane spanning 4-domains A13)
- ETV2 (ETS variant transcription factor 2)
- CT45A8 (cancer/testis antigen family 45 member A8)
- RBMY1B (RNA binding motif protein Y-linked family 1 member B)
- ETFB (electron transfer flavoprotein subunit beta)
- CT45A10 (cancer/testis antigen family 45 member A10)
- STARD6 (StAR related lipid transfer domain containing 6)
- TTLL2 (tubulin tyrosine ligase like 2)
- RBMY1J (RNA binding motif protein Y-linked family 1 member J)
- PSMA8 (proteasome 20S subunit alpha 8)
- APOA1 (apolipoprotein A1)
- FTL (ferritin light chain)
- CTAG2 (cancer/testis antigen 2)
- APOA2 (apolipoprotein A2)
- OXSM (3-oxoacyl-ACP synthase, mitochondrial)
- CT45A6 (cancer/testis antigen family 45 member A6)
- VNN2 (vanin 2)
- PAGE1 (PAGE family member 1)
- FABP1 (fatty acid binding protein 1)
- DLEC1 (DLEC1 cilia and flagella associated protein)
- LECT2 (leukocyte cell derived chemotaxin 2)
- THPO (thrombopoietin)
- TSPY1 (testis specific protein Y-linked 1)
- DYDC1 (DPY30 domain containing 1)
- TSPY4 (testis specific protein Y-linked 4)
- TSPY9 (testis specific protein Y-linked 9)
- RBMY1A1 (RNA binding motif protein Y-linked family 1 member A1)
- CT45A2 (cancer/testis antigen family 45 member A2)
- GAGE12J (G antigen 12J)
- PLA2G12B (phospholipase A2 group XIIB)
- C19orf73 (chromosome 19 open reading frame 73)
- RPL9 (ribosomal protein L9)
- SIRT4 (sirtuin 4)
- NXF2B (nuclear RNA export factor 2B)
- BCL2L12 (BCL2 like 12)
- SSX4B (SSX family member 4B)

Gene set: LINC02429
